Gene list: CAOV3-ovary
Species: Homo sapiens
Database: Enrichr library Achilles fitness
Set type: genes whose shRNA knockdown changes the fitness of a cancer cell line more than in other lines
Resource: http://www.broadinstitute.org/achilles

Fitness increased (86):
GGTLC2 KHSRP NUP93 ZNF566 HAUS1 SUPT16H NUDT10 ZKSCAN4 FAU HNRNPH3 MYL12A RBM22 KRR1 INHBB RNF217 FUBP1 EBF1 SPCS2 OSR1 ACTL6A SNHG29 MXI1 TP53BP1 AP2M1 TFRC
DDX41 LOC100506859 MYL12B UBE4B PNPT1 PHOX2A QARS ARHGDIG RPS9 XCL1 ZNF195 EGFL6 SNRPB SNRPD1 BMPR2 NCOR1 WBP11 CTR9 GAK CD34 ERI1 HNF4G ALYREF MCTP1 GYS2
IL26 EIF5A XCL2 HOXD13 POLE GGT2P H4C16 PHAX EIF2B3 POP7 TRIP13 PRPF18 FBN2 HNRNPK DDX5 RAB35 SSRP1 NDUFS1 MMP14 RPL6 AKAP3 POC1A FOSB NUDT11 MIB2
POLR2C LSM3 TNK2 EIF5AL1 PPFIA3 KAT2B SKA2 OR51V1 ZNRF2 ZNF497 SCO2

Fitness decreased (63):
DNAI1 P2RY8 RNF138 DPP4 PTPN11 MLEC HSDL2 RUVBL1 ZNF791 TAP2 ZNF579 FOXI1 EGLN2 CNNM4 CLDN14 VN1R1 BCL2L1 ZNF737 VAMP7 RNF19B MAPK1 COPA ITGA4 TGIF1 HOXA6
ICAM5 APLP1 FN3K CELSR1 CD151 STRN4 CD109 PEBP1 U2AF1L4 ZMYM1 IRF6 SHOX SPATS2L MAPRE2 DLX3 JAG2 PEBP4 ACAA1 APOA5 EPRS1 PSMD11 MED1 SULT1C4 TRIM36 FBXL2
PPP6C PDE6B TRPC3 BTG2 MLC1 PCDH15 CSTB CPA4 UGT2A1 RRAGA MCTS1 IGFBP5 CLASP1
